Relations of Homo sapiens DENND3 in curated interaction databases, through Pathway Commons

DENND3 interacts with CBR1 (IntAct/BioGRID) [PMID 26496610]; DVL2 (BioGRID) [PMID 34299191]; H3-4 (IntAct/BioGRID) [PMID 30021884]; H4C1 (IntAct/BioGRID) [PMID 30021884]; H4C11 (IntAct/BioGRID) [PMID 30021884]; H4C12 (IntAct/BioGRID) [PMID 30021884]; H4C13 (IntAct/BioGRID) [PMID 30021884]; H4C14 (IntAct/BioGRID) [PMID 30021884]; H4C15 (IntAct/BioGRID) [PMID 30021884]; H4C16 (IntAct/BioGRID) [PMID 30021884]; H4C2 (IntAct/BioGRID) [PMID 30021884]; H4C3 (IntAct/BioGRID) [PMID 30021884]; H4C4 (IntAct/BioGRID) [PMID 30021884]; H4C5 (IntAct/BioGRID) [PMID 30021884]; H4C6 (IntAct/BioGRID) [PMID 30021884]; H4C8 (IntAct/BioGRID) [PMID 30021884]; H4C9 (IntAct/BioGRID) [PMID 30021884]; MAP1LC3A (IntAct) [PMID 20562859]; MYC (IntAct) [PMID 21150319].